microRNA set: NONHSAG021930
Species: Homo sapiens
Database: miEAA, NPInter precursor

microRNAs (1):
hsa-mir-29c
